Organism: Homo sapiens
Source: miEAA, NPInter precursor

microRNAs (1):
- hsa-mir-1301

microRNA set: CDIP1
